Organism: Homo sapiens
Source: Enrichr library Rummagene signatures
Set type: gene sets mined from supplementary tables of open-access papers
Resource: https://rummagene.com/

Labelled down (101):
ACSF2, ARF4, BDH2, BEX3, BGN, CALD1, CCDC80, CCN2, CDKN1C, CFH, CLEC3A, CLU, CNMD, COL11A1, COL1A2, COL2A1, COL8A1, COL9A1, COMMD6, CPXM1, CST3, CTSF, CXCL14, CYTL1, DSTN,
ELN, ETS1, EVA1A, FBLN7, FSTL1, GADD45A, GADD45B, HMGN3, HSPA1A, HSPB1, HTRA1, ID3, IL11RA, ILF2, ITM2A, ITM2B, ITM2C, LAPTM4A, LGALS1, LIMA1, MAGED2, MDFI, MEST, MGP, MMP2,
MRPL44, MT1X, MT2A, NAA38, NGF, NMB, PCOLCE, PDCD6, PFN1, PPDPF, PPIC, PXDC1, RCAN1, RPL30, RPL32, RPL34, RPL39, RPL5, RPS10, RPS12, RPS13, RPS15A, RPS21, RPS24, RPS25,
RPS28, RPS3, RPS4X, RPS8, RRAD, S100B, SBDS, SELENOP, SERF2, SERPINA5, SERPINH1, SFRP2, SPARC, SUB1, TIMP4, TMEM14B, TMEM14C, TMEM14DP, TMEM14EP, TSC22D3, TUBA1A, UBB, VIT, VKORC1, WIF1,
ZFP36

Gene list: PMC8858629-CTM2-12-e702-s004.xlsx-EC DN-gene
Study: PMC8858629
